Organism: Homo sapiens
Source: MSigDB 2026.2.Hs, Human Phenotype Ontology

Members (6):
CASP10, FAS, FASLG, FOXP3, PIK3CG, WAS

Set: HP_ABNORMAL_DOUBLE_NEGATIVE_T_CELL_PROPORTION
Abnormal double-negative T cell proportion. Abnormal increase or decrease of double-negative (DN) CD3+CD4-CD8- T cells, measured either as percentage of total CD3+ T cells in the blood, or as absolute number per microliter of blood, compared to a reference range for a given sex and age-group. These are usually measured within the TCR alpha/beta positive population. [PMID:16285891, PMID:22294241]
Exact source: HP:0031399
